kidney morphogenesis
Bos taurus, Gene Ontology annotations

Morphogenesis of a kidney. A kidney is an organ that filters the blood and excretes the end products of body metabolism in the form of urine.

Identifier: GO:0060993
Parent terms: is a animal organ morphogenesis; part of kidney development
Child terms with annotated genes: metanephros morphogenesis (11); regulation of kidney size (2); regulation of cell proliferation involved in kidney morphogenesis (1); nephron morphogenesis (27)
Aspect: biological process
Evidence codes: IBA biological aspect of ancestor; IEA electronic annotation

Genes annotated directly (1):
- NPHP3 (nephrocystin 3): involved in, IBA; IEA

Further genes annotated to more specific terms (31):
BMP4 CALB1 CITED1 FGF1 FGF2 FOXJ1 GATA3 GREM1 HES1 HOXA11 HS3ST3A1 HS3ST3B1 IRX1 IRX2 IRX3 KLHL3 LGR4 LRRK2 NOG OSR1 PAX2 PKD1 PPP3CA SALL1 SIX1
SIX2 SMO TCF21 TMEM59L WNK4 WT1
